# fatty acid amide hydrolase activity

Organism: Macaca mulatta
Source: Gene Ontology annotations
Aspect: molecular function
Evidence codes: IBA biological aspect of ancestor; IEA electronic annotation

Catalysis of the hydrolysis of a fatty acid amide to yield a fatty acid.

Genes annotated directly (1):
- LOC708660 (fatty-acid amide hydrolase 1): enables, IBA; IEA

Genes annotated directly: enables, IEA (4):
ASAH1, FAAH2, NAAA, UQCRH

Identifier: GO:0017064
Parent terms: is a hydrolase activity, acting on carbon-nitrogen (but not peptide) bonds, in linear amides
